Organism: Homo sapiens
Source: Enrichr library Rummagene signatures
Set type: gene sets mined from supplementary tables of open-access papers
Resource: https://rummagene.com/

Labelled up (1519):
TSPAN5, TMTC1, SCUBE2, CBY2, SEMA4B, SNAI2, UGT2B10, PEX14, ECEL1, GAMT, DNAJA4, VSTM2A, RUFY1, NDRG4, PHYKPL, LRP11, AHR, ITLN2, PARP10, CDNF, TRAPPC6A, ORAI3, ABHD14B, AKR1C2, RNASET2,
TM4SF1, PLCD1, EPHA6, TAPBPL, LAMTOR4, GDF9, MAPK4, UPK3A, PKP1, TCEA3, ATP8B1, MB, RASSF4, CDC26, CRIP1, IFFO2, P3H1, NME2P1, CCDC74A, SPINK2, PLEKHM3, CREB3L4, LPCAT2, EHF, CYP2A6,
TBCD, CSTA, VWA7, KLK13, KRT81, METTL23, RILP, PLIN5, STAP2, CDC20B, TNFRSF10A, FAM161B, SEMA6C, TNFRSF18, CTSO, PGC, ZCWPW2, PLPP2, ANKRD9, ENTPD8, NOXA1, MTA1, TREX1, SYTL3, CACFD1,
KIF13B, ENDOG, WNT11, AAMDC, PTHLH, CASP14, CYB5D2, H4C4, IFI27L1, FOXJ1, APOD, LRRC37B, PLK2, MARCHF8, SCCPDH, MTARC2, SATB2, ID4, SCLY, MST1L, ADGRG6, CYP2B6, SLC45A3, MSMB, ACAP1,
PTK6, TFPI, ZNF726, KRT10, PDK2, CFAP52, MCIDAS, KIT, HLA-DRB4, NFIX, EHBP1L1, PLLP, RSPO3, NAB1, TEPSIN, TESMIN, ODAD4, CXCL14, TLE2, ENO2, AKR7A2, H4C5, GSTA2, NUP42, ANAPC11,
SDK1, MMP16, CIRBP, IDNK, MORN5, INHBA, SMAD4, DQX1, MIPEP, H4C8, EMX1, CDKN2A, POC1B-GALNT4, GPR35, PIP, ZNF665, H4C9, EDARADD, SEMA3A, HS3ST3B1, FBN1, C1QTNF6, NIPAL3, TLR5, EEF2,
ASTN2, ROPN1L, GPR68, IRF6, COL26A1, HINT2, RBP1, ATP13A5, UBB, CYP27B1, RDH16, KLK14, RSPH9, RHOF, FGF13, SLC51A, PIH1D1, APOL1, ENDOV, CNGA1, CABP1, IFNGR2, CDK5RAP3, PPM1E, RAB40B,
H4C6, ABHD14A, CNDP2, DPM3, DMBX1, TPGS1, CCDC191, HYAL1, TRIP6, NATD1, STXBP2, PARM1, ECSIT, PCDHB11, MGST2, STUM, TMEM238, KLK10, RPS6KA6, METTL25B, MAL, CDK18, GRHL3, ITIH2, NUDT6,
SPACA9, ZNF22, ZBTB17, SGK3, PNPLA6, PDE8B, VGF, ADGRG5, SLC67A1, HEY2, ZNF532, CEBPB, ELF3, CCDC190, KLHDC7A, ITGA8, EEF1G, H2AC8, MEF2D, DAPK3, COL5A2, ADGRL2, TSPO, LEF1, IQUB,
DAPL1, CALML5, DSP, CDCA7L, NT5C, FKBP11, IRAK1BP1, SLC39A13, ISG15, ERN2, SEMA5B, ACOT2, SCRN2, CTSZ, FHIT, MACROD2, WDR19, H3C15, ATP1B1, CHST3, FAT2, RPL3, ZNF296, C8orf44-SGK3, TSPAN3,
MYO15B, PCDH1, FOSL2, TYRP1, AIFM3, BICDL1, RHOH, RAMP3, BCL2L14, LRRC45, MIB2, PDE6B, TENT5C, HLA-DRB3, INCA1, PALMD, PDGFRL, ZNF117, SLC2A10, MUC1, SPRR1A, PAM, SLC51B, ERLN, ACAD10,
S100A3, AKR1C1, RPS27, PPP1R35, HEXD, EVL, CIBAR2, TMC4, CABCOCO1, LEMD1, BCAN, RPL8, ST3GAL4, ISL2, SERPINA11, CFAP53, IFI27, TLCD3B, SHANK2, P2RY1, LRIG3, DCAKD, C5, DRD1, TCAF2C,
TMEM25, NIBAN1, SGCG, CYP4V2, ALDH3B1, CNFN, BGN, PTCH1, CALD1, HOXA10, GRIK2, UBD, REEP6, LRRC37A2, ARHGAP26, ZNF735, ABHD17A, MPND, KCNC2, COLEC10, TMEM117, PSG4, ELOVL3, SHROOM1, SLC4A4,
KIFAP3, JUN, KCTD13, KLF4, GEMIN8, SYNE1, EDA, FAM181A, CITED1, RIN3, IDH3G, FOSB, RAB13, UGT2B17, COL4A5, RSPH1, PON2, MAOB, IFT38, ARHGAP4, S100A5, LYSMD1, AIFM2, ACTA2, HOXA3,
NEK9, GRAMD1A, CAPS2, MED11, CAST, BRI3, REN, WDR38, RSPH3, RIMKLA, VIPR1, ASPG, SIGMAR1, KCNJ18, LIN7A, DTX3L, BHLHA15, TBC1D8, SIM1, MAOA, RNF125, KPNA7, GPM6A, COX6C, PPOX,
CYP4X1, HOXB2, ME3, ZNF524, RASD1, MMEL1, DUSP23, RGS5, LAG3, TNFAIP2, SH3PXD2A, MOSPD3, SERPINB6, PRODH, PCDHB10, RTKN, TST, PHF7, CLPSL2, STPG1, XKR8, ADPRM, FAM114A1, GABRP, APOLD1,
PLA2G10, UCP2, TTYH1, MAPK8IP1, TMEM125, AKR7L, CLCA2, SDF4, CREB3L1, HOXB4, ANKMY1, MEGF8, CEACAM7, CHKB, IL1R2, BPIFB2, KCNE4, ANKMY2, POU2AF3, SEC11A, SGSM3, LGALS1, METTL27, CCDC74B, B3GNT5,
PCSK1N, DPYD, MZB1, ENC1, SLC5A5, MRC2, PBXIP1, H2BC13, PLEKHS1, PSORS1C2, NT5DC2, B3GALT6, SPPL2B, RNPEPL1, RETREG3, BTBD2, CMBL, ECHDC2, C1QTNF9, CROCC, ZSWIM4, ACKR3, CPXM1, CIB3, STARD10,
LDHB, S100A16, FOSL1, TBX4, ODC1, GALNT7, UGT2B28, SCIN, CGAS, GSN, ABCB4, GALNT4, NPRL2, SLC28A1, OVOL2, ZFP2, PDE10A, CLDN3, CDC42EP5, CALCOCO1, ARRDC3, PDZK1IP1, DHDH, LRRC46, GPC6,
TNFRSF10D, ZNF708, RAB27B, DTX4, INHA, SERPINE1, FMO2, TUNAR, VAMP2, THRB, RPL18, POLR2J2, PSCA, UBXN11, PCSK2, CCDC107, PLPP1, CYP2A7, ABCC4, APOL2, TUBB2B, KIAA0825, ADAMTS19, GRIP2, SERPINA6,
PABPC1, NECTIN4, PHYH, HS3ST3A1, TXNIP, PROCA1, SCGB2A2, SAT1, KLF3, AGR3, PLA2G6, SERHL, SLC43A1, NELL2, JAG1, NRL, SCGB3A2, AP3B2, PCDHB13, ZNF836, PCDHGA12, TRIP10, TBX3, SMIM22, CUEDC1,
KCNA5, ITPRIPL2, TCEAL3, LUM, S100A14, MPST, RANGRF, VIPR2, SEC11C, EHD2, COPZ2, TYMP, CCDC82, DLG5, SLC13A2, AK8, ODAD3, CFAP90, MESP2, RNASE1, PPIL6, LRRC26, SLFN13, ST6GALNAC1, BAG1,
GALNT5, BUB1B-PAK6, SART1, CXADR, SERHL2, DAB2, SP100, FAM50A, IGBP1, ADGRV1, C2CD4A, TMEM101, CTF1, TP53INP2, CAPN8, TPPP, ATP6V1B1, TRADD, SCNN1A, PACSIN3, GSTA1, ZNF160, FEZ1, AKR7A3, SLC44A4,
PLP1, GNPTG, SLC2A12, UGT2B4, CDH12, MORN1, SPRYD3, NEDD4L, CCDC68, B3GNT6, TMSB4X, NINL, TMEM219, APCDD1, EXT1, H4C12, ZSWIM5, PRR15L, MAB21L4, APOO, RND3, VPS51, MYCL, TNFAIP3, GBP2,
APBA3, MDK, TAF15, TCEANC, ME2, VLDLR, CNP, CELSR3, KCNJ8, PLEKHG6, DKKL1, ARPIN, PPP1R1B, OTULINL, GBP3, GNA14, CD55, FXYD3, LRRTM3, RNF183, OPLAH, KLK6, DDB2, CRISP3, CDKN2C,
CCL28, GPR146, INTS11, ZNF732, PKP3, TLE4, LIPH, CYP2C9, CYP4B1, LZTFL1, WNT6, ZNF347, KRT16, COASY, IGFBP5, EPHB3, TXNDC5, ACSF3, SRI, THEM5, HYPK, DZIP1L, ZBTB7C, ZMYND10, LRIG1,
MYCLP1, RIN2, ZNF112, CRIP2, CLEC11A, WFDC2, NDUFV1, FURIN, BCAS1, NPEPL1, MBD1, B3GALT5, GNAI2, PSMG3, IVL, CP, MED16, RPL28, ITIH6, ANKRD24, CYP2C19, TRIM47, IFT20, ATPAF2, TMCO4,
SERPINF2, TCIRG1, PRAG1, MAP3K8, ARHGAP42, CD5, DHRS7B, MST1, BMP5, ZNF704, KCNK2, ANKRD35, LNP1, BHLHE41, ZNF722, ZNF670, PRR15, UQCC3, HMGCL, HEYL, MINDY1, TCEA2, CPE, SPEF1, HPSE2,
H4C16, PCDHB14, PSG1, ZNF595, ECH1, TRIM29, LYPD1, NXPH1, SPTBN1, BIK, PPP1R15A, TBC1D2, DRC3, LGALSL, CFAP141, LRP4, SLC6A12, MUC5B, NAALADL2, ZNF606, PAX8, ABHD2, SYNPO2, RASSF10, OSCP1,
ZNF608, GBP1, FXYD4, ELAPOR1, STOML1, PTPN6, SMPD3, PJVK, KRT5, ACOT1, SULF1, LIX1L, FKBP2, TNFRSF21, SYBU, P2RX4, IER3, LARGE2, S100A1, NEK11, CTSF, LGR6, HOXA7, CEACAM1, TMEM94,
FMO3, BHLHE40, ADAMTS7, PSG7, DCBLD1, ANKS6, MS4A10, ERO1B, SACK1E, CCL17, ITGB4, PEX11G, ARAP1, H1-10, ULK2, FAXDC2, SOX3, MARCHF10, ACP3, SPATA20, BEX2, AZGP1, CEACAM5, CAVIN1, UPK2,
TNFRSF10B, BLOC1S1, PNPLA7, GLI2, HMGCS2, ZSWIM9, DLX4, PARVB, COXFA4L2, PALM3, TRIM2, H2AC4, ZDHHC1, GPR37L1, RNF5, DDR1, CCDC80, VILL, TMEM231, CCDC40, HOXB3, AGR2, BNIPL, TEKT4, HCN2,
PSG9, CCDC146, BSG, LBX2, ZNF490, SMOC2, PER3, PSG8, TSPAN2, WNK4, PEX6, SLC27A5, MRPL23, COL15A1, SERPINA5, FBXL8, GLIPR1L2, ACKR2, ZFYVE1, MISP, DNALI1, WNK2, PINK1, CLIP2, MAML2,
HOXC9, IRF2BPL, GJB4, IBSP, RGS22, S100A6, THNSL2, SYP, FBXO6, HAPLN3, EPS8L1, WIPF1, CAPSL, SLC11A1, RNF39, CD14, CEACAM6, INAVA, SOX9, IL20RA, CDKN2B, DIRAS2, GSTT1, H4C14, GALNT12,
H3C13, GPRIN3, DENND6B, KIAA1217, IFI30, TRIM52, SIPA1, CORO2A, SLC24A3, SPRR3, HPGD, HOXA4, RSPH14, ABCA1, HOXA5, CFAP69, GOLIM4, RAB19, CA4, BMP6, PSD, UFSP1, CDKL5, SGPP2, TNFSF10,
BPIFB1, EPHA3, CD59, ATOH8, VARS2, PLEKHO1, APOL4, DEDD2, TINAGL1, ZNF679, GLIS3, CIB1, NPHP1, SLC46A2, MKNK2, FOXA3, CBY3, ADH7, PDE4D, PCDHB12, ARRDC4, C1QL1, DRC12, HSD17B1, GALT,
IMMP2L, OSBPL2, TTC36, BRWD3, KRT23, KRT6C, FAHD2B, PTGES, KRT6A, ACSS1, MEIG1, ECE1, ADAMTS17, BDKRB2, PTPRH, GPRC5C, MAFK, LAMB3, ANKRD33B, BRD3, PCDHB9, GNPDA2, PHPT1, DNMT3A, LTBR,
TFF2, RPL37AP8, DTX1, H4C11, HOXA1, C1QTNF9B, ATP13A4, TNFRSF10C, NLRX1, ATP5F1D, MBD2, LYSMD4, TESK2, GP2, DUSP4, CFAP263, BBS1, ACAP3, GADD45G, PSG3, PMVK, LETMD1, POLD4, XPA, SPCS2,
DYNLRB2, NOSTRIN, CXCL17, TMPRSS4, ACSF2, EMC6, RIN1, NEK8, LRRK1, IQCN, VEZF1, DUS1L, KRT75, RSPO1, DNM1, PCDHB8, SERPINB1, SARM1, HOXB9, NRARP, COL5A3, TNNT3, FBLN7, LRRC73, ARHGEF37,
AXIN2, BPIFA1, NEURL2, EFNA5, RUNX1, RORC, NR4A1, LARP6, ANXA1, EFCAB12, SIX5, MAP2K2, CNDP1, EVA1C, FOXO1, ZNF750, BEND7, ZDHHC2, RAB40AL, GLS2, TLCD1, WDR93, ANXA8L1, GSTA3, RIBC1,
BMPR1B, TCTN2, LEFTY2, SEMA5A, FARP1, GCHFR, FGFBP3, ANP32E, DKK2, WHRN, FXYD5, MUC20, FBXL15, LTBP3, SLPI, RPS3, ENKD1, MMP19, KDSR, H4C13, ZNF841, PRSS36, MSH5, PTMS, ZMYND12,
ZMAT4, MIA3, NFIA, ZNF853, RELL1, ZNF716, TPPP3, KLK12, CAPN5, SERPINA1, MXD4, NMB, LRRC37A, DCST2, MPI, TTC23, INVS, DNAJB2, H6PD, NUDT18, AKAP12, POLR2J3, ZNF385C, SLC2A4, PCDHGB7,
HSPB2, PLAT, UGT2B11, CGNL1, PLA2G2A, TGFBR3L, FAM174B, RUSF1, ZNF428, CLDN9, NT5M, DST, MPPED2, SLC12A8, RNF43, RHCG, NAA38, WNT5A, GUCY1A1, ODAD1, DNAJC12, SPINK4, PPP1R9B, JPH3, NHS,
COL28A1, CRYBG3, USP11, APOBR, MCAM, CCDC159, ALDH3A1, RAMP1, FITM1, ELAC1, BEX1, MAPRE2, ZBED3, NUDT8, UPK1A, PSMB9, PLSCR4, MALT1, PRKD1, EMP3, MAFB, KRT76, RPLP1, EMP1, SEMA3B,
CD36, RPS6KA2, DRC9, GRPR, POLRMT, LGALS9, TRIM68, INSR, H2BC5, ST6GALNAC2, FAM228B, STAC3, CYP2A13, TEKT1, CACNA1C, POLR2J, CAPN9, HFE, TNS2, TFF3, NAPRT, TRH, RPL10A, ZNF189, CA11,
LCN2, CAPNS2, LRRC56, SYTL4, IER5, ZNF718, NME2, THBS3, H4C3, SBNO2, WDR90, PHLPP1, ZDHHC22, TBC1D8B, CCDC9B, OLFM4, TIMP3, MESP1, MMP12, SIRT5, IFI27L2, ZNF267, APOL3, CCDC9, CFAP184,
LRRC37A3, PTPRT, SVIL, ZNF506, KLF5, HOXB1, LYRM9, SLCO3A1, CEACAM21, CCDC61, PHLDB1, SELL, FRY, PITPNM3, NMNAT3, ANGPT2, SLC8A1, COQ8A, SORCS1, VMO1, LIPC, SERPINA12, PFN4, TMEM210, TBC1D9,
PDE3B, HSD17B11, MVP, ROMO1, DLK2, POLR3GL, ADAMTS15, H3C14, KCP, CFAP107, HHIPL2, SPAG4, H4C1, LSM7, EMC10, UPK1B, STOM, MICAL2, PITX3, CYP2C18, RNF20, SORBS3, GSTA5, GLOD5, MAPK13,
SPEF2, NUDT9, STXBP4, DENND2B, CAB39L, SYTL1, CRPPA, SRSF5, SOX21, DDIT4, CENPV, EPHX1, KLHDC8B, FBP1, SPTLC3, REPS2, S100A2, FAHD2A, MAPK12, ACTL10, ATP5MF, ADORA2B, ADCY5, ZNF486, STAT5A,
TNFRSF11B, SIRPA, SCGB1A1, NAPSA, ITGB6, NFKBIL1, TSHZ1, RHOV, PNPO, SH3GL3, MN1, PFKFB2, ARL4A, DHRS9, OCIAD2, IQSEC3, NEDD9, HOXA6, CXXC1, ANKRD16, BMF, HOXB7, TFR2, PTPRE, FBXO32,
VWA3A, KLK11, NCKAP5, COL11A2, HES1, BOLA1, TCAF2, CD27, ACADS, RNF208, JPH2, PCDH7, RBP7, SLC9A4, MAGED2, STEAP4, STAT5B, AQP3, GRIK3, PLCE1, GNE, CFAP91, MAP6, ARHGEF19, IDUA,
PCDH10, RPL39, ANXA2R, PARP9, RPS15, UGT2B7, KRT4, HSH2D, PSMB8, RPL12, PLPPR3, SP6, MXD3, SH3KBP1, RIBC2, CTSE, VIL1, CACNB4, DEGS2, INPP1, TSHZ3, MAPK10, PEMT, CPA6, H4C15,
AKR1C3, DIPK1C, CYP26A1, ITLN1, ILDR1, SACK1F, RAMP2, ZFP3, RINL, NEMP2, CRABP2, ADSS1, TMEM63A, ERBB4, RDH10, NPR3, HMG20B, AGO4, CFB, GLRA3, ACBD4, HSD17B13, ATP6V1E2, MNT, DRC10,
LGALS9B, VPS28, SKAP1, RAB11B, DHRS3, WNT3, NME1-NME2, ZNF775, TMEM176B, SELENBP1, HSD17B2, BEST1, TMEM253, PITPNM1, MYH14, ADRA2A, CA2, MID1, GOLM1, ACP6, CCNO, BTG2, MYO5B, GLDN, LMAN1,
CFAP68, S100A4, LGALS9C, RELB, TMEM106A, THSD4, RPL36, FBXO25, LMCD1, STAT6, MRPL53, ADAMTSL3, CHRM1, MINDY4, ELMO3, IGFBP6, FMO4, RPL37A, LRMDA, KIZ, DUSP10, KLHL4, TFF1, PAK6, TNNT2,
DAPK1, UGT2B15, TRAPPC12, PSD3, ZNF728, FSIP1, HIRIP3, GLP2R, SOAT1, DEFB1, FAM13C, HK2, REG4, CFAP92, LRRC23, KRT13, LEFTY1, CENPW, WBP1, ANXA8, KRT6B, PLBD1, PLPP3, TCEAL5, FGFBP1,
PCLO, DHX35, ETFB, DNAJC4, ANO7, ZSCAN2, ADRB1, MT1X, SLIT2, SPIB, KRTCAP3, ADPRHL1, PPFIBP2, ZNF90, CATIP, SNTB1, ZNF880, FUOM, YJU2, DZANK1, IGBP1C, TSPAN8, CDH11, ARHGEF28, DDRGK1,
GPX4, VPS11, CCN5, CAPN13, RAB40A, KCNJ12, CPA4, SHC2, ALCAM, RPP21, PCP2, ACADSB, AOC1, ZFAND4, HPDL, CST3, CNNM1, PGM1, C3, FBLN5, BAALC, SLC12A2, TP53I13, LRRC10B, FMOD,
HLA-DRB1, ZNF469, AKR1C4, UBXN6, FER1L6, PABPC3, NANOS3, CCDC102A, ZNF329, SLFN11, TGM2, RPRM, SCGB2A1, GUCY1B1, ALDOB, MT2A, FBXO15, HLA-DRB5, CUEDC2, DOK1, TNNI1, TACC2, NDRG2, RUNX1T1, CTSB,
RASAL1, OLFML2B, CA13, EYA2, ACRBP, CCL22, CEP112, LRRCC1, RPS28, PITX1, ADHFE1, PSG6, PYROXD2, C2CD4D, ZNF697, NOP53, SIX1, MGP, H4C2, GSTP1, CSF1, SPRY1, RETSAT, BCL6, DRC1,
FAM110B, ESPN, UBXN1, IGDCC3, CNBD1, RPL37, PPP1R14D, PRSS16, IGFBP7, SAT2, RNF145, CD44, CFAP276, PCDHGA7, WDR31, CPLANE2, SBK1, H2BC18, KDM4B

Gene list: PMC4534116-13058 2015 616 MOESM7 ESM.xlsx-C MCF7 Tumor - MDA231 tumor-UP In MCF7 Tumor Only
Study: PMC4534116
